GO term: double-stranded RNA binding
Species: Mus musculus
Database: Gene Ontology annotations
Description: Binding to double-stranded RNA.
Identifier: GO:0003725
Synonyms: dsRNA binding
Parent terms: is a RNA binding
Aspect: molecular function
Evidence codes: IBA biological aspect of ancestor; IDA direct assay; IEA electronic annotation; ISO sequence orthology; ISS sequence or structural similarity; NAS non-traceable author statement

Genes annotated directly (54):
- Actn1 (actinin, alpha 1): enables, IEA; ISO PMID:21266579
- Adarb1 (adenosine deaminase, RNA-specific, B1): enables, IBA; ISO; ISS PMID:12459255
- Aptx (aprataxin): enables, IBA; IEA; ISO
- Cltc (clathrin heavy chain): enables, IEA; ISO PMID:21266579
- Ddx1 (DEAD box helicase 1): enables, IDA PMID:21703541
- Ddx21 (DExD box helicase 21): enables, IDA PMID:21703541
- Ddx60 (DExD/H box helicase 60): enables, ISS; IBA; ISO
- Dgcr8 (DGCR8, microprocessor complex subunit): enables, IBA; IEA; ISO
- Dhx15 (DEAH-box helicase 15): enables, ISS; IEA; ISO; ISO PMID:21266579
- Dhx30 (DExH-box helicase 30): enables, IEA; ISO PMID:21266579
- Dhx33 (DEAH-box helicase 33): enables, IDA PMID:24037184; ISS; IBA; IEA; 1 more
- Dhx36 (DEAH-box helicase 36): enables, IDA PMID:21703541; IEA; ISO PMID:21266579
- Dhx58 (DExH-box helicase 58): enables, IDA PMID:21703541; ISS; IBA; IEA; 1 more
- Dhx9 (DExH-box helicase 9): enables, IEA; ISS; ISO
- Eif2ak2 (eukaryotic translation initiation factor 2-alpha kinase 2): enables, IDA PMID:21703541; IEA; ISO PMID:21266579
- Eif4a1 (eukaryotic translation initiation factor 4A1): enables, IEA; ISO PMID:21266579
- Elavl1 (ELAV like RNA binding protein 1): enables, IEA; ISO PMID:21266579
- Hmgb1 (high mobility group box 1): enables, IDA PMID:19890330
- Hsp90ab1 (heat shock protein 90 alpha (cytosolic), class B member 1): enables, IEA; ISO PMID:21266579
- Hspd1 (heat shock protein 1 (chaperonin)): enables, IEA; ISO PMID:21266579
- Ilf3 (interleukin enhancer binding factor 3): enables, IEA; IBA; ISO
- Lsm14a (LSM14A mRNA processing body assembly factor): enables, IDA PMID:22745163
- Mbnl1 (muscleblind like splicing regulator 1): enables, ISS; ISO
- Mrpl44 (mitochondrial ribosomal protein L44): enables, IEA
- Msn (moesin): enables, IEA; ISO PMID:21266579
- Mtdh (metadherin): enables, IEA; ISO PMID:21266579
- Myh4 (myosin, heavy polypeptide 4, skeletal muscle): enables, ISO PMID:21266579
- Oas1a (2'-5' oligoadenylate synthetase 1A): enables, IDA PMID:12396720; IDA PMID:15899864; IDA PMID:21056894; IBA; 2 more
- Oas1c (2'-5' oligoadenylate synthetase 1C): enables, IDA PMID:11418248; IBA; IEA; ISO
- Oas1d (2'-5' oligoadenylate synthetase 1D): enables, IDA PMID:12396720; IDA PMID:15899864; IBA; IEA; 1 more
- Oas1e (2'-5' oligoadenylate synthetase 1E): enables, IDA PMID:12396720; IBA; IEA; ISO
- Oas1h (2'-5' oligoadenylate synthetase 1H): enables, IDA PMID:12396720; IEA; ISO
- Oas2 (2'-5' oligoadenylate synthetase 2): enables, IDA PMID:12396720; IBA; IEA; ISO
- Oas3 (2'-5' oligoadenylate synthetase 3): enables, IDA PMID:12396720; IBA; IEA; ISO
- Oasl1 (2'-5' oligoadenylate synthetase-like 1): enables, IDA PMID:12396720; IBA; IEA; ISO
- Oasl2 (2'-5' oligoadenylate synthetase-like 2): enables, IDA PMID:12396720; IDA PMID:12799444; IBA; IEA
- Prkra (protein kinase, interferon inducible double stranded RNA dependent activator): enables, IBA; IEA; ISO
- Prkrip1 (Prkr interacting protein 1 (IL11 inducible)): enables, IDA PMID:12679338; IEA; IBA
- Rftn1 (raftlin lipid raft linker 1): enables, IEA; ISO PMID:21266579
- Rigi (RNA sensor RIG-I): enables, IDA PMID:22314235; IDA PMID:22745163; IBA; IEA; 1 more
- Sidt1 (SID1 transmembrane family, member 1): enables, IDA PMID:26067272; IBA
- Sidt2 (SID1 transmembrane family, member 2): enables, IDA PMID:26067272; IBA
- Slc3a2 (solute carrier family 3 (activators of dibasic and neutral amino acid transport), member 2): enables, IEA; ISO PMID:21266579
- Stau1 (staufen double-stranded RNA binding protein 1): enables, IBA; ISO
- Stau2 (staufen double-stranded RNA binding protein 2): enables, IBA; IEA; ISO PMID:21266579
- Strbp (spermatid perinuclear RNA binding protein): enables, IDA PMID:7744952; IBA
- Tarbp2 (TARBP2, RISC loading complex RNA binding subunit): enables, IEA; IBA; ISO
- Tfrc (transferrin receptor): enables, IEA; ISO PMID:21266579
- Tlr3 (toll-like receptor 3): enables, ISS; ISO; IEA
- Tuba1b (tubulin, alpha 1B): enables, IEA; ISO PMID:21266579
- Tubb4b (tubulin, beta 4B class IVB): enables, IEA; ISO PMID:21266579
- Vim (vimentin): enables, IEA; ISO PMID:21266579
- Yrdc (yrdC domain containing (E.coli)): enables, IEA
- Zfp346 (zinc finger protein 346): enables, IDA PMID:10488071; ISS; IBA; IEA; 1 more

Genes annotated directly: enables, IBA (6):
Adarb2 Adad1 Zfr Zfr2 Adar Adad2

Genes annotated directly: enables, ISS; IEA; ISO (5):
- Tlr7 (toll-like receptor 7)
- Hnrnpu (heterogeneous nuclear ribonucleoprotein U)
- Supv3l1 (suppressor of var1, 3-like 1 (S. cerevisiae))
- Dus2 (dihydrouridine synthase 2)
- Tlr8 (toll-like receptor 8)

Genes annotated directly: enables, IEA; ISO (7):
- Ago2 (argonaute RISC catalytic subunit 2)
- Whr1 (winged helix repair factor 1)
- Ago1 (argonaute RISC catalytic subunit 1)
- Ago3 (argonaute RISC catalytic subunit 3)
- Ago4 (argonaute RISC catalytic subunit 4)
- Oas1f (2'-5' oligoadenylate synthetase 1F)
- Dhx35 (DEAH-box helicase 35)

Genes annotated directly: enables, ISS; IBA; IEA; ISO (4):
- Rc3h1 (RING CCCH (C3H) domains 1)
- Ifih1 (interferon induced with helicase C domain 1)
- Ilf2 (interleukin enhancer binding factor 2)
- Rc3h2 (ring finger and CCCH-type zinc finger domains 2)

Genes annotated directly: enables, ISO (4):
- Nlrp1a (NLR family, pyrin domain containing 1A)
- Nlrp1b (NLR family, pyrin domain containing 1B)
- Dicer1 (dicer 1, ribonuclease type III)
- Nlrp6 (NLR family, pyrin domain containing 6)

Shown not to apply (1):
- A1cf (APOBEC1 complementation factor): enables, ISS

Complexes and other annotated entities (1):
- TDRD3-TOP3B type IA topoisomerase complex: enables, NAS PMID:23912945
